Transcription factor: HMG20A (high mobility group 20A)
Species: Homo sapiens
Database: ChEA3 tissue library, breast
Content: genes co-expressed with the factor in samples of this tissue

Co-expressed genes (300):
SAMD13, AC005086.3, ZNF485, DNM1P47, E2F3P2, AP3B2, ADCY9, NUGGC, S1PR3, PLEKHJ1, ATP5PD, CTB-159G17.4, VPS50, ADGRE4P, NOX5, ICA1L, XXBAC-BPG111L9.8, FBXO9, ITGB3BP, MRPL42, EIF1AD, NUDT3, OR2B3, SPCS1, UGT2A1,
OSBPL10, SERTAD4BP, TSPY3, VENTX, RP11-460E7.8, EFCAB12, CYP11A1, PTPN22, SLC2A14, SFXN5, CRELD2, SLC28A2, HHLA2, UAP1L1, ABCG4, RP11-25D10.2, MALL, ZNF226, TEX35, HEATR5A, ELOA3P, CCT6B, SLC6A5, PPEF2, BUB1P1,
SLC25A40, HMOX2, REG3G, HERC2P4, ZSWIM1, AC007326.1, NIP7P1, C1QTNF9, ABCF2P2, TSPY4, CATSPER2, MTND1P17, TSPY11P, OR1I1, GNRHR2, NUMB, AC068279.3, RP11-89M20.1, GYG2P1, SHROOM2P1, SNRPCP18, UBTFL2, SCRN3, CSHL1, OR4X1,
RP11-529J17.1, CICP18, CDC27P3, GPR137C, RP11-104H15.12, ADGRF5P1, RP11-200A13.3, EVX1, TTPAL, Z95114.7, AE000660.4, C20orf173, WIPI1, AC090018.1, AC104073.1, TTLL9, MBD3L5, AC007967.2, LPAL2, LILRP2, MRPL20, TOMM70, ARMC10, RP11-484L7.2, VN1R2,
CDY3P, SLC25A51P1, AC009060.1, FYB2, TRAV37, AQP12A, CDKL3, CAPS2, NPAP1P3, NUDT9, OR2T12, RAG2, HTR5A, AC099799.1, AF111168.1, LYRM7, SPINK9, FTLP18, MNS1, DYNAP, RP11-492C2.1, ST6GALNAC2P1, OR52J1P, ZNF670-ZNF695, AC073333.1,
LINC02898, ZNF623, CDKL5, WDR89, AL023875.1, AL136097.1, RTKN2, SLC20A1P1, PGPEP1, XKR7, SLC38A6, GOLGA8K, RP11-47I22.4, MAS1L, EFCAB3, DUX4L13, TPRXL, C13orf42, SLC6A20, AL023806.1, DNAH6, RP11-963H4.2, GOLGA6L22, TSPY2, AQP12B,
ARL2BPP1, RP11-488I4.2, ABCC9, AC104304.4, COL28A1, LRTM3, PRORY, LECT2, EPB41L4A, C4orf36, ORC4, POLR1HASP, DEFB119, PPIP5K2, RP11-536C10.3, TMEM120B, SYN3, DNAAF4, TTC34, CENPM, CECR7, RP5-1136G13.1, AL590235.1, AKR1B15, COL20A1,
PCDHA4, PRNT, AC009299.4, IGSF5, NDRG3, HHLA1, AJ239321.3, TG, FAM231D, KLF15, LGR6, RP5-1068H6.1, SPP2, EYS, ADAP1, SLC44A3-AS1, NOL8P1, VWA3B, AIG1, FAM197Y8, DNAH11, USP37, RP11-554D14.1, RP11-74M13.4, SLC1A6,
OR7E117P, AC108925.1, IGFL4, HERC2P5, ABHD12B, AC000367.1, CTC-360J11.5, CFAP69, FAM106A, CT476828.20, OR7E94P, STK33, HERC2P8, OR2J2, TPH2, OR4F13P, TRIM43B, ACSM2A, POU6F2, RP11-289I10.3, TOGARAM2, AC008072.1, SNX18P3, SUN5, ERVW-1,
KRTAP10-2, PARP15, MIDEAS, ZSCAN5A, USP17L18, AC007322.7, METTL25, CT476828.21, CT476828.5, RP11-640A1.4, NBPF3, RP1-225L15.1, CFAP92, XKR9, TSPY8, NDP, ZP2, CACNB4, PATE4, SCGB3A2, ANKRD20A19P, TCTN1, GADL1, RP5-964H19.4, AL132640.1,
PPP5D1P, GUCA1A, SHISA9, DPY19L2P2, AC073657.1, CYB5R4, LCLAT1, PGBD2, FAM135B, VPS13A, CTD-2311M21.2, SPAG7, HTR4, REXO1L1P, ATP10B, HNRNPCP9, SLC16A7, GALNTL5, SLFN12L, GOLGA8J, HECW1, ZNF780A, MTND4P28, ZNF500, ANKRD20A3P,
DISP1, GLIPR1L2, GSG1, TRIM64B, ASB3, ZC3H11D, CSMD1, ATP9B, MYLK3, CCNYL2, TXNL1, CDC27, AC017081.1, AC017081.3, STK3, GRAMD4P3, OR7A5, HTN1, UGT8, HTN3, INMT, RNASE12, PXYLP1, CMSS1, RP11-455G16.1
